# ETV4 (ETS variant transcription factor 4)

Organism: Homo sapiens
Source: TransmiR v3, ChIP-seq

Level 1: binding at a predicted promoter (79):
hsa-mir-10396a, hsa-mir-21, hsa-mir-5690, hsa-mir-93, hsa-mir-6750, hsa-mir-4678, hsa-mir-153-2, hsa-mir-606, hsa-mir-106b, hsa-mir-3142, hsa-mir-4642, hsa-mir-23a, hsa-mir-7-3, hsa-mir-3605, hsa-mir-5187, hsa-mir-3190, hsa-mir-6749, hsa-mir-9898, hsa-mir-4755, hsa-mir-5787, hsa-mir-3648-1, hsa-mir-25, hsa-mir-1302-2, hsa-mir-3145, hsa-mir-584,
hsa-mir-4308, hsa-mir-10401, hsa-mir-4672, hsa-mir-326, hsa-mir-4699, hsa-mir-1302-10, hsa-mir-6730, hsa-mir-663a, hsa-mir-6505, hsa-mir-1538, hsa-mir-3913-2, hsa-mir-4530, hsa-mir-6724-3, hsa-mir-5047, hsa-mir-4648, hsa-mir-7704, hsa-mir-658, hsa-mir-6744, hsa-mir-7161, hsa-mir-12136, hsa-mir-6728, hsa-mir-4734, hsa-mir-4505, hsa-mir-4638, hsa-mir-3064,
hsa-mir-27a, hsa-mir-6724-1, hsa-mir-4681, hsa-mir-595, hsa-mir-12128, hsa-mir-6859-2, hsa-mir-6773, hsa-mir-26b, hsa-mir-4757, hsa-mir-146a, hsa-mir-3648-2, hsa-mir-3675, hsa-mir-4515, hsa-mir-6780b, hsa-mir-6889, hsa-mir-12119, hsa-mir-4728, hsa-mir-197, hsa-mir-6501, hsa-mir-4726, hsa-mir-24-2, hsa-mir-4633, hsa-mir-885, hsa-mir-6762, hsa-mir-1302-3,
hsa-mir-5703, hsa-mir-4733, hsa-mir-5707, hsa-mir-3913-1

Level 2: binding at a promoter supported by high-throughput data (67):
hsa-mir-600, hsa-mir-6874, hsa-mir-5697, hsa-mir-4435-1, hsa-mir-4435-2, hsa-mir-3177, hsa-mir-103a-1, hsa-mir-6869, hsa-mir-6862-1, hsa-mir-7111, hsa-mir-611, hsa-mir-30b, hsa-mir-4657, hsa-mir-3157, hsa-mir-659, hsa-mir-6826, hsa-mir-4512, hsa-mir-5090, hsa-mir-6859-3, hsa-mir-5091, hsa-mir-3128, hsa-mir-6781, hsa-mir-3153, hsa-mir-6783, hsa-mir-6859-1,
hsa-mir-5001, hsa-mir-2909, hsa-mir-1268b, hsa-mir-558, hsa-mir-6852, hsa-mir-6743, hsa-mir-4467, hsa-mir-4644, hsa-mir-1236, hsa-mir-4730, hsa-mir-6853, hsa-mir-4777, hsa-mir-4506, hsa-mir-5094, hsa-mir-6741, hsa-mir-6812, hsa-mir-6516, hsa-mir-484, hsa-mir-640, hsa-mir-6847, hsa-mir-6506, hsa-mir-4727, hsa-mir-6752, hsa-mir-6837, hsa-mir-194-2,
hsa-mir-6726, hsa-mir-3173, hsa-mir-762, hsa-mir-5089, hsa-mir-4723, hsa-mir-6844, hsa-mir-4485, hsa-mir-4782, hsa-mir-6766, hsa-mir-1539, hsa-mir-1281, hsa-mir-5009, hsa-mir-877, hsa-mir-1288, hsa-mir-30d, hsa-mir-1307, hsa-mir-192
